Organism: Rattus norvegicus
Source: Gene Ontology annotations
Aspect: biological process
Evidence codes: IEP expression pattern; ISO sequence orthology; ISS sequence or structural similarity

Genes annotated directly (2):
- Egr1 (early growth response 1): involved in, ISS; ISO
- Sell (selectin L): involved in, IEP PMID:7690324

Further genes annotated to more specific terms (5):
Gnai1 Cxcr2 Raf1 Pik3ca Cxcr1

GO term: cellular response to interleukin-8
Any process that results in a change in state or activity of a cell (in terms of movement, secretion, enzyme production, gene expression, etc.) as a result of an interleukin-8 stimulus.
Identifier: GO:0098759
Synonyms: cellular response to IL-8
Parent terms: is a cellular response to cytokine stimulus; is a response to interleukin-8
Child terms with annotated genes: interleukin-8-mediated signaling pathway (5)
